Organism: Homo sapiens
Source: miEAA, miRPathDB GO Molecular function mature

microRNAs (2):
- hsa-miR-4632-3p
- hsa-miR-93-3p

microRNA set: Rho guanyl-nucleotide exchange factor activity
